Organism: Drosophila melanogaster
Source: FlyBase phenotype annotations (phenotypic class, or the anatomical structure affected)

Genes whose perturbation gives this phenotype (5):
- ana (anachronism): ana<8> (third instar larval stage) PMID:7743929
- ball (ballchen): ball<2> (larval stage, somatic clone) PMID:25190057
- cas (castor): cas<20-1> (embryonic stage) PMID:18948419
- nab (nab): nab<G26> (embryonic stage) PMID:18948419; nab<SH143> (embryonic stage) PMID:18948419
- trol (terribly reduced optic lobes): trol<sd> (third instar larval stage) PMID:7743929

Further genes annotated to more specific terms (11):
stg mira exd abd-A Abd-B svp CycE pbl pros hth CycA

Phenotype: thoracic neuroblast
Any neuroblast (FBbt:00005146) that is part of some thoracic segment (FBbt:00000016).
Identifier: FBbt:00003561
Parent terms: is a neuroblast of ventral nervous system; part of thoracic segment
Child terms with annotated genes: thoracic neuroblast NB5-6 (1); thoracic neuroblast NB6-4 (11)
